# TCA cycle variation III (eukaryotic)

Organism: Mus musculus
Source: MouseCyc, ConsensusPathDB

Genes (16):
- 4933405O20Rik (RIKEN cDNA 4933405O20 gene)
- Aco1 (aconitase 1)
- Aco2 (aconitase 2, mitochondrial)
- Cs (citrate synthase)
- Csl (citrate synthase like)
- Fh1 (fumarate hydratase 1)
- Idh3a (isocitrate dehydrogenase 3 (NAD+) alpha)
- Idh3b (isocitrate dehydrogenase 3 (NAD+) beta)
- Idh3g (isocitrate dehydrogenase 3 (NAD+), gamma)
- Mdh2 (malate dehydrogenase 2, NAD (mitochondrial))
- Sdha (succinate dehydrogenase complex, subunit A, flavoprotein (Fp))
- Sdhb (succinate dehydrogenase complex, subunit B, iron sulfur (Ip))
- Sdhc (succinate dehydrogenase complex, subunit C, integral membrane protein)
- Sdhd (succinate dehydrogenase complex, subunit D, integral membrane protein)
- Suclg1 (succinate-CoA ligase, GDP-forming, alpha subunit)
- Suclg2 (succinate-Coenzyme A ligase, GDP-forming, beta subunit)
